retinopathy of prematurity
Xenopus laevis, Alliance of Genome Resources disease annotations

A bilateral retinopathy occurring in premature infants treated with excessively high concentrations of oxygen, characterized by vascular dilatation, proliferation, and tortuosity, edema, and retinal detachment, with ultimate conversion of the retina into a fibrous mass that can be seen as a dense retrolental membrane. Usually growth of the eye is arrested and may result in microophthalmia, and blindness may occur. (Dorland, 27th ed)

Identifier: DOID:13025
Synonyms: premature retinopathy; Prematurity Retinopathies; Prematurity Retinopathy; Retrolental Fibroplasia; Retrolental Fibroplasias
Parent terms: is a retinal disease; is a Premature Infant Diseases
Evidence codes: IEA electronic annotation

Associated genes (20):
- nos3.L (nitric oxide synthase 3 L homeolog): implicated via orthology, IEA based on NOS3 (Hsa)
- il10.L (interleukin 10 L homeolog): marker via orthology, IEA based on IL10 (Hsa)
- vegfa.L (vascular endothelial growth factor A L homeolog): marker via orthology, IEA based on VEGFA (Hsa)
- serpinf1.L (serpin peptidase inhibitor, clade F (alpha-2 antiplasmin, pigment epithelium derived factor), member 1 L homeolog): implicated via orthology, IEA based on SERPINF1 (Hsa)
- hgf.L (hepatocyte growth factor L homeolog): marker via orthology, IEA based on HGF (Hsa)
- il10.S (interleukin 10 S homeolog): marker via orthology, IEA based on IL10 (Hsa)
- serpine1.S (serpin peptidase inhibitor, clade E (nexin, plasminogen activator inhibitor type 1), member 1 S homeolog): implicated via orthology, IEA based on SERPINE1 (Hsa)
- ihh.L (indian hedgehog L homeolog): implicated via orthology, IEA based on IHH (Hsa)
- sod1.L (superoxide dismutase 1 L homeolog): implicated via orthology, IEA based on SOD1 (Hsa)
- ndp.L (norrin cystine knot growth factor NDP L homeolog): implicated via orthology, IEA based on NDP (Hsa)
- kdr.S (kinase insert domain receptor S homeolog): marker via orthology, IEA based on KDR (Hsa)
- igf1.L (insulin like growth factor 1 L homeolog): marker via orthology, IEA based on IGF1 (Hsa)
- sod1.S (superoxide dismutase 1 S homeolog): implicated via orthology, IEA based on SOD1 (Hsa)
- ndp.S (norrin cystine knot growth factor NDP S homeolog): implicated via orthology, IEA based on NDP (Hsa)
- vegfa.S (vascular endothelial growth factor A S homeolog): marker via orthology, IEA based on VEGFA (Hsa)
- ihh.S (indian hedgehog S homeolog): implicated via orthology, IEA based on IHH (Hsa)
- igf1.S (insulin like growth factor 1 S homeolog): marker via orthology, IEA based on IGF1 (Hsa)
- serpine1.L (serpin peptidase inhibitor, clade E (nexin, plasminogen activator inhibitor type 1), member 1 L homeolog): implicated via orthology, IEA based on SERPINE1 (Hsa)
- kdr.L (kinase insert domain receptor L homeolog): marker via orthology, IEA based on KDR (Hsa)
- hgf.S (hepatocyte growth factor S homeolog): marker via orthology, IEA based on HGF (Hsa)
